ERG (ETS transcription factor ERG) (part 2 of 5)
Homo sapiens, TFLink, small- and large-scale evidence

Targets, continued:
CTSL, CTSO, CTSS, CTSV, CTSW, CTSZ, CTTN, CTTNBP2, CTTNBP2NL, CTU1, CTU2, CTXN1, CTXN2, CTXN3, CTXND1, CTXND2, CUBN, CUEDC1, CUEDC2, CUL1, CUL2, CUL3, CUL4A, CUL4B, CUL5,
CUL7, CUL9, CUTA, CUTC, CUX1, CUX2, CUZD1, CWC15, CWC22, CWC25, CWC27, CWF19L1, CWF19L2, CWH43, CX3CL1, CX3CR1, CXADR, CXCL1, CXCL11, CXCL12, CXCL13, CXCL14, CXCL16, CXCL2, CXCL3,
CXCL5, CXCL6, CXCL8, CXCR1, CXCR2, CXCR3, CXCR4, CXCR5, CXCR6, CXorf38, CXorf58, CXorf65, CXXC1, CXXC4, CXXC5, CYB561, CYB561A3, CYB561D1, CYB561D2, CYB5A, CYB5B, CYB5D1, CYB5D2, CYB5R1, CYB5R2,
CYB5R3, CYB5R4, CYB5R5, CYBA, CYBC1, CYBRD1, CYC1, CYCS, CYFIP1, CYFIP2, CYGB, CYLD, CYP11A1, CYP11B1, CYP11B2, CYP17A1, CYP19A1, CYP1A1, CYP1A2, CYP1B1, CYP20A1, CYP21A2, CYP24A1, CYP26A1, CYP26B1,
CYP26C1, CYP27A1, CYP27B1, CYP27C1, CYP2A7, CYP2C8, CYP2D6, CYP2D7, CYP2E1, CYP2F1, CYP2J2, CYP2R1, CYP2S1, CYP2U1, CYP2W1, CYP39A1, CYP3A43, CYP3A5, CYP3A7, CYP46A1, CYP4A11, CYP4B1, CYP4F11, CYP4F12, CYP4F2,
CYP4F22, CYP4F3, CYP4F8, CYP4V2, CYP4X1, CYP51A1, CYP7B1, CYP8B1, CYREN, CYRIA, CYRIB, CYS1, CYSLTR1, CYSLTR2, CYSRT1, CYSTM1, CYTH1, CYTH2, CYTH3, CYTH4, CYTIP, CYTL1, CYYR1, CZIB, D2HGDH,
DAAM1, DAAM2, DAB1, DAB2, DAB2IP, DACH1, DACH2, DACT1, DACT2, DACT3, DAD1, DAG1, DAGLA, DAGLB, DALRD3, DAND5, DAO, DAOA, DAP, DAP3, DAPK1, DAPK2, DAPK3, DAPL1, DAPP1,
DARS1, DARS2, DAW1, DAXX, DAZAP1, DAZAP2, DAZL, DBF4, DBF4B, DBH, DBI, DBN1, DBNDD1, DBNDD2, DBNL, DBP, DBR1, DBT, DBX1, DBX2, DCAF1, DCAF10, DCAF11, DCAF12, DCAF12L1,
DCAF12L2, DCAF13, DCAF15, DCAF16, DCAF17, DCAF4, DCAF4L1, DCAF4L2, DCAF5, DCAF6, DCAF7, DCAF8, DCAKD, DCBLD1, DCBLD2, DCC, DCDC2, DCDC2B, DCDC2C, DCHS1, DCHS2, DCK, DCLK1, DCLK2, DCLK3,
DCLRE1A, DCLRE1B, DCLRE1C, DCN, DCP1A, DCP1B, DCP2, DCPH1, DCPS, DCST1, DCST2, DCSTAMP, DCT, DCTD, DCTN1, DCTN2, DCTN3, DCTN4, DCTN5, DCTN6, DCTPP1, DCUN1D1, DCUN1D2, DCUN1D3, DCUN1D4,
DCUN1D5, DCXR, DDA1, DDAH1, DDAH2, DDB1, DDB2, DDC, DDHD1, DDHD2, DDI1, DDI2, DDIAS, DDIT3, DDIT4, DDIT4L, DDN, DDO, DDOST, DDR1, DDR2, DDRGK1, DDX1, DDX10, DDX11,
DDX17, DDX18, DDX19A, DDX19B, DDX20, DDX21, DDX23, DDX24, DDX25, DDX27, DDX28, DDX31, DDX39A, DDX39B, DDX3X, DDX3Y, DDX4, DDX41, DDX42, DDX43, DDX46, DDX47, DDX49, DDX5, DDX50,
DDX51, DDX52, DDX54, DDX55, DDX56, DDX59, DDX6, DDX60, DDX60L, DEAF1, DECR1, DECR2, DEDD, DEDD2, DEF6, DEF8, DEFA4, DEFB1, DEFB108B, DEFB112, DEFB113, DEFB119, DEFB121, DEFB124, DEFB126,
DEFB127, DEFB129, DEFB132, DEFB134, DEFB136, DEGS1, DEGS2, DEK, DELE1, DEMA1, DENND10, DENND11, DENND1A, DENND1B, DENND1C, DENND2A, DENND2B, DENND2C, DENND2D, DENND3, DENND4A, DENND4B, DENND4C, DENND5A, DENND5B,
DENND6A, DENND6B, DENR, DEPDC1, DEPDC1B, DEPDC4, DEPDC5, DEPDC7, DEPP1, DEPTOR, DERA, DERL1, DERL2, DERL3, DERPC, DES, DESI1, DESI2, DET1, DEUP1, DEXI, DFFA, DFFB, DGAT1, DGAT2,
DGAT2L6, DGCR2, DGCR6L, DGCR8, DGKA, DGKB, DGKD, DGKE, DGKG, DGKH, DGKI, DGKK, DGKQ, DGKZ, DGLUCY, DGUOK, DHCR24, DHCR7, DHDDS, DHDH, DHFR, DHFR2, DHH, DHODH, DHPS,
DHRS1, DHRS11, DHRS12, DHRS13, DHRS2, DHRS3, DHRS4, DHRS4L2, DHRS7, DHRS7B, DHRS9, DHRSX, DHTKD1, DHX15, DHX16, DHX29, DHX30, DHX32, DHX33, DHX34, DHX35, DHX36, DHX37, DHX38, DHX40,
DHX57, DHX58, DHX8, DHX9, DIABLO, DIAPH1, DIAPH2, DIAPH3, DICER1, DIDO1, DIMT1, DIO1, DIO2, DIO3, DIP2A, DIP2B, DIP2C, DIP2C-AS1, DIPK1A, DIPK1B, DIPK1C, DIPK2A, DIPK2B, DIRAS1, DIRAS2,
DIRAS3, DIRC1, DIS3, DIS3L, DIS3L2, DISC1, DISP1, DISP2, DISP3, DIXDC1, DKC1, DKFZp434P228, DKK1, DKK2, DKK3, DKK4, DKKL1, DLAT, DLC1, DLD, DLEC1, DLEU1, DLEU7, DLG1, DLG2,
DLG3, DLG4, DLG5, DLGAP1, DLGAP2, DLGAP3, DLGAP4, DLGAP5, DLK1, DLK2, DLL1, DLL3, DLL4, DLST, DLX1, DLX2, DLX3, DLX4, DLX5, DLX6, DMAC2, DMAC2L, DMAP1, DMBT1, DMBX1,
DMC1, DMD, DMGDH, DMKN, DMP1, DMPK, DMRT1, DMRT2, DMRT3, DMRTA1, DMRTA2, DMRTB1, DMRTC2, DMTF1, DMTN, DMWD, DMXL1, DMXL2, DNA2, DNAAF1, DNAAF10, DNAAF11, DNAAF19, DNAAF2, DNAAF3,
DNAAF4, DNAAF5, DNAAF6, DNAAF8, DNAAF9, DNAH1, DNAH10, DNAH10OS, DNAH11, DNAH12, DNAH14, DNAH17, DNAH2, DNAH3, DNAH5, DNAH6, DNAH7, DNAH8, DNAH9, DNAI1, DNAI2, DNAI3, DNAI4, DNAI7, DNAJA1,
DNAJA2, DNAJA3, DNAJA4, DNAJB1, DNAJB11, DNAJB12, DNAJB13, DNAJB14, DNAJB2, DNAJB4, DNAJB5, DNAJB6, DNAJB8, DNAJB9, DNAJC1, DNAJC10, DNAJC11, DNAJC12, DNAJC13, DNAJC14, DNAJC16, DNAJC17, DNAJC18, DNAJC19, DNAJC2,
DNAJC21, DNAJC22, DNAJC24, DNAJC25, DNAJC25-GNG10, DNAJC27, DNAJC28, DNAJC3, DNAJC30, DNAJC4, DNAJC5, DNAJC5B, DNAJC5G, DNAJC6, DNAJC7, DNAJC8, DNAJC9, DNAL1, DNAL4, DNALI1, DNASE1, DNASE1L1, DNASE1L2, DNASE1L3, DNASE2,
DNASE2B, DND1, DNER, DNHD1, DNLZ, DNM1, DNM1L, DNM2, DNM3, DNMBP, DNMT1, DNMT3A, DNMT3B, DNMT3L, DNPEP, DNPH1, DNTT, DNTTIP1, DNTTIP2, DOC2A, DOC2B, DOCK1, DOCK10, DOCK11, DOCK2,
DOCK3, DOCK4, DOCK5, DOCK6, DOCK7, DOCK8, DOCK8-AS1, DOCK9, DOHH, DOK1, DOK2, DOK3, DOK4, DOK5, DOK6, DOK7, DOLK, DOLPP1, DONSON, DOP1A, DOP1B, DORIP1, DOT1L, DPAGT1, DPCD,
DPEP1, DPEP2, DPEP3, DPF1, DPF2, DPF3, DPH1, DPH2, DPH3, DPH5, DPH6, DPH7, DPM1, DPM2, DPM3, DPP10, DPP3, DPP4, DPP6, DPP7, DPP8, DPP9, DPPA2, DPPA5, DPRX,
DPY19L1, DPY19L2, DPY19L3, DPY19L4, DPY30, DPYD, DPYS, DPYSL2, DPYSL3, DPYSL4, DPYSL5, DQX1, DR1, DRAM1, DRAM2, DRAP1, DRAXIN, DRC1, DRC10, DRC11, DRC11L, DRC12, DRC2, DRC3, DRC4,
DRC5, DRC7, DRC8, DRC9, DRD1, DRD2, DRD3, DRD4, DRD5, DRG1, DRG2, DRGX, DRICH1, DROSHA, DRP2, DSC1, DSC2, DSC3, DSCAM, DSCAML1, DSCC1, DSCR4, DSCR8, DSE, DSEL,
DSG2, DSN1, DSP, DST, DSTN, DSTYK, DTD1, DTD2, DTHD1, DTL, DTNA, DTNB, DTNBP1, DTWD1, DTWD2, DTX1, DTX2, DTX3, DTX3L, DTX4, DTYMK, DUOX1, DUOX2, DUOXA1, DUOXA2,
DUS1L, DUS2, DUS3L, DUS4L, DUSP1, DUSP10, DUSP11, DUSP12, DUSP13B, DUSP14, DUSP15, DUSP16, DUSP18, DUSP19, DUSP2, DUSP22, DUSP23, DUSP26, DUSP28, DUSP29, DUSP3, DUSP4, DUSP5, DUSP6, DUSP7,
DUSP8, DUSP9, DUT, DVL1, DVL2, DVL3, DXO, DYDC1, DYDC2, DYM, DYNAP, DYNC1H1, DYNC1I1, DYNC1I2, DYNC1LI1, DYNC1LI2, DYNC2H1, DYNC2I1, DYNC2I2, DYNC2LI1, DYNLL1, DYNLL2, DYNLRB1, DYNLRB2, DYNLT1,
DYNLT2, DYNLT2B, DYNLT3, DYNLT4, DYNLT5, DYRK1A, DYRK1B, DYRK2, DYRK3, DYRK4, DYSF, DZANK1, DZIP1, DZIP1L, DZIP3, E2F1, E2F2, E2F3, E2F4, E2F5, E2F6, E2F7, E2F8, E4F1, EAF1,
EAF2, EAPP, EARS2, EBAG9, EBF1, EBF2, EBF3, EBF4, EBI3, EBLN1, EBNA1BP2, EBP, EBPL, ECD, ECE1, ECE2, ECEL1, ECH1, ECHDC1, ECHDC2, ECHDC3, ECHS1, ECI1, ECI2, ECM1,
ECM2, ECPAS, ECRG4, ECSCR, ECSIT, ECT2, ECT2L, EDA, EDA2R, EDAR, EDARADD, EDC3, EDC4, EDDM13, EDEM1, EDEM2, EDEM3, EDF1, EDIL3, EDN1, EDN2, EDN3, EDNRA, EDNRB, EDRF1,
EEA1, EED, EEF1A1, EEF1A2, EEF1AKMT1, EEF1AKMT2, EEF1AKMT3, EEF1AKMT4, EEF1AKMT4-ECE2, EEF1B2, EEF1D, EEF1E1, EEF1E1-BLOC1S5, EEF1G, EEF2, EEF2K, EEF2KMT, EEFSEC, EEIG1, EEIG2, EEPD1, EFCAB10, EFCAB11, EFCAB12, EFCAB13,
EFCAB14, EFCAB5, EFCAB6, EFCAB7, EFCAB9, EFCC1, EFEMP1, EFEMP2, EFHB, EFHC1, EFHC2, EFHD1, EFHD2, EFL1, EFNA1, EFNA2, EFNA3, EFNA4, EFNA5, EFNB1, EFNB2, EFNB3, EFR3A, EFR3B, EFS,
EFTUD2, EGF, EGFL6, EGFL7, EGFL8, EGFLAM, EGFR, EGLN1, EGLN2, EGLN3, EGR1, EGR2, EGR3, EGR4, EHBP1, EHBP1L1, EHD1, EHD2, EHD3, EHD4, EHF, EHHADH, EHMT1, EHMT2, EI24,
EID1, EID2, EID2B, EID3, EIF1, EIF1AD, EIF1AX, EIF1AY, EIF1B, EIF2A, EIF2AK1, EIF2AK2, EIF2AK3, EIF2AK4, EIF2B1, EIF2B2, EIF2B3, EIF2B4, EIF2B5, EIF2D, EIF2S1, EIF2S2, EIF2S3, EIF2S3B, EIF3A,
EIF3B, EIF3D, EIF3E, EIF3F, EIF3G, EIF3H, EIF3I, EIF3J, EIF3K, EIF3L, EIF3M, EIF4A1, EIF4A2, EIF4A3, EIF4B, EIF4E, EIF4E1B, EIF4E2, EIF4E3, EIF4EBP1, EIF4EBP2, EIF4EBP3, EIF4ENIF1, EIF4G1, EIF4G2,
EIF4G3, EIF4H, EIF5, EIF5A, EIF5A2, EIF5B, EIF6, EIPR1, ELAC1, ELAC2, ELANE, ELAPOR1, ELAPOR2, ELAVL1, ELAVL2, ELAVL3, ELAVL4, ELF1, ELF2, ELF3, ELF4, ELF5, ELFN1, ELFN2, ELK1,
ELK3, ELK4, ELL, ELL2, ELL3, ELMO1, ELMO2, ELMO3, ELMOD1, ELMOD2, ELMOD3, ELN, ELOA, ELOA2, ELOA3DP, ELOB, ELOC, ELOF1, ELOVL1, ELOVL2, ELOVL3, ELOVL4, ELOVL5, ELOVL6, ELOVL7,
ELP1, ELP2, ELP3, ELP4, ELP5, ELP6, ELSPBP1, EMB, EMC1, EMC10, EMC2, EMC3, EMC4, EMC6, EMC7, EMC8, EMC9, EMCN, EMD, EME1, EME2, EMG1, EMID1, EMILIN1, EMILIN2,
EMILIN3, EML1, EML2, EML3, EML4, EML5, EML6, EMP1, EMP2, EMP3, EMSY, EMX1, EMX2, EN1, EN2, ENAH, ENAM, ENC1, ENDOD1, ENDOG, ENDOU, ENDOV, ENG, ENGASE, ENHO,
ENKD1, ENKUR, ENO1, ENO2, ENO3, ENO4, ENOPH1, ENOSF1, ENOX1, ENOX2, ENPP1, ENPP2, ENPP3, ENPP4, ENPP5, ENPP6, ENPP7, ENSA, ENTHD1, ENTPD1, ENTPD2, ENTPD3, ENTPD4, ENTPD5, ENTPD6,
ENTPD7, ENTPD8, ENTR1, ENTREP1, ENTREP2, ENTREP3, ENY2, EOGT, EOLA1, EOLA2, EOMES, EP300, EP400, EP400P1, EPAS1, EPB41, EPB41L1, EPB41L2, EPB41L3, EPB41L4A, EPB41L4B, EPB41L5, EPB42, EPC1, EPC2,
EPCAM, EPCIP, EPDR1, EPG5, EPGN, EPHA1, EPHA10, EPHA2, EPHA3, EPHA4, EPHA5, EPHA6, EPHA7, EPHA8, EPHB1, EPHB2, EPHB3, EPHB4, EPHB6, EPHX1, EPHX2, EPHX3, EPHX4, EPM2A, EPM2AIP1,
EPN1, EPN2, EPN3, EPO, EPOR, EPPIN, EPPK1, EPRS1, EPS15, EPS15L1, EPS8, EPS8L1, EPS8L2, EPS8L3, EPSTI1, ERAL1, ERAP1, ERAP2, ERAS, ERBB2, ERBB3, ERBB4, ERBIN, ERC1, ERC2,
ERCC1, ERCC2, ERCC3, ERCC4, ERCC5, ERCC6, ERCC6L, ERCC6L2, ERCC8, EREG, ERF, ERFE, ERFL, ERG, ERG28, ERGIC1, ERGIC2, ERGIC3, ERH, ERI1, ERI2, ERI3, ERICH1, ERICH2, ERICH3,
ERICH5, ERICH6, ERICH6B, ERLEC1, ERLIN1, ERLIN2, ERLN, ERMAP, ERMARD, ERMN, ERMP1, ERN1, ERN2, ERO1A, ERO1B, ERP27, ERP29, ERP44, ERRFI1, ERV3-1, ERVFRD-1, ERVK3-1, ERVMER34-1, ERVV-2, ESAM,
ESCO1, ESCO2, ESD, ESF1, ESM1, ESPL1, ESPN, ESPNL, ESR1, ESR2, ESRP1, ESRP2, ESRRA, ESRRB, ESRRG, ESS2, ESYT1, ESYT2, ESYT3, ETAA1, ETDC, ETF1, ETFA, ETFB, ETFBKMT,
ETFDH, ETFRF1, ETHE1, ETNK1, ETNK2, ETNPPL, ETS1, ETS2, ETV1, ETV2, ETV3, ETV3L, ETV4, ETV5, ETV6, ETV7, EVA1A, EVA1B, EVA1C, EVC, EVC2, EVI2A, EVI2B, EVI5, EVI5L,
EVL, EVPL, EVPLL, EVX1, EVX2, EWSR1, EXD1, EXD2, EXD3, EXO1, EXO5, EXOC1, EXOC1L, EXOC2, EXOC3, EXOC3L1, EXOC3L2, EXOC3L4, EXOC4, EXOC5, EXOC6, EXOC6B, EXOC7, EXOC8, EXOG,
EXOSC1, EXOSC10, EXOSC2, EXOSC3, EXOSC4, EXOSC5, EXOSC6, EXOSC7, EXOSC8, EXOSC9, EXPH5, EXT1, EXT2, EXTL1, EXTL2, EXTL3, EYA1, EYA2, EYA3, EYA4, EYS, EZH1, EZH2, EZHIP, EZR,
F10, F11, F11R, F12, F13A1, F2, F2R, F2RL1, F2RL2, F2RL3, F3, F5, F7, F8, FA2H, FAABTP, FAAH, FAAH2, FAAP100, FAAP20, FAAP24, FABP3, FABP4, FABP5, FABP6,
FABP9, FADD, FADS1, FADS2, FADS3, FADS6, FAF1, FAF2, FAH, FAHD1, FAHD2A, FAHD2B, FAIM, FAIM2, FAM107A, FAM107B, FAM110A, FAM110B, FAM110C, FAM110D, FAM111A, FAM111B, FAM114A1, FAM114A2, FAM117A,
FAM117B, FAM120A, FAM120A2P, FAM120AOS, FAM120B, FAM120C, FAM124A, FAM124B, FAM131A, FAM131B, FAM131C, FAM133A, FAM133B, FAM135A, FAM135B, FAM13A, FAM13B, FAM13C, FAM149A, FAM149B1, FAM151A, FAM151B, FAM156A, FAM161A, FAM161B,
FAM162A, FAM162B, FAM163A, FAM163B, FAM167A, FAM167B, FAM168A, FAM168B, FAM169A, FAM170B, FAM171A1, FAM171A2, FAM171B, FAM174A, FAM174B, FAM174C, FAM177A1, FAM178B, FAM180A, FAM180B, FAM181A, FAM181B, FAM182B, FAM184A, FAM184B,
FAM185A, FAM186A, FAM186B, FAM187A, FAM187B, FAM193A, FAM193B, FAM194C, FAM199X, FAM204A, FAM209A, FAM20A, FAM20B, FAM20C, FAM216A, FAM217A, FAM217B, FAM218A, FAM219A, FAM219B, FAM220A, FAM221A, FAM221B, FAM222A, FAM222B,
FAM227A, FAM227B, FAM228A, FAM228B, FAM229A, FAM229B, FAM234A, FAM234B, FAM237A, FAM237B, FAM240A, FAM240B, FAM240C, FAM241A, FAM241B, FAM24B, FAM25A, FAM25C, FAM25G, FAM32A, FAM3A, FAM3B, FAM3C, FAM3D, FAM43A,
FAM43B, FAM47A, FAM47E, FAM50A, FAM50B, FAM53A, FAM53B, FAM53C, FAM76A, FAM76B, FAM78A, FAM78B, FAM81A, FAM81B, FAM86B1, FAM86B2, FAM86C1P, FAM89A, FAM89B, FAM8A1, FAM90A1, FAM91A1, FAM9A, FAM9B, FAM9C,
FAN1, FANCA, FANCB, FANCC, FANCD2, FANCD2OS, FANCE, FANCG, FANCI, FANCL, FANCM, FANK1, FAR1, FAR2, FARP1, FARP2, FARS2, FARSA, FARSB, FAS, FASLG, FASN, FASTK, FASTKD1, FASTKD2,
FASTKD3, FASTKD4, FASTKD5, FAT1, FAT2, FAT3, FAT4, FAU, FAXC, FAXDC2, FBF1, FBH1, FBL, FBLIM1, FBLL1, FBLN1, FBLN2, FBLN5, FBLN7, FBN1, FBN2, FBN3, FBP1, FBRS, FBRSL1,
FBXL12, FBXL13, FBXL14, FBXL15, FBXL16, FBXL17, FBXL18, FBXL19, FBXL2, FBXL20, FBXL22, FBXL3, FBXL4, FBXL5, FBXL6, FBXL7, FBXL8, FBXL9P, FBXO10, FBXO11, FBXO15, FBXO16, FBXO17, FBXO2, FBXO21,
FBXO22, FBXO24, FBXO25, FBXO27, FBXO28, FBXO3, FBXO30, FBXO31, FBXO32, FBXO33, FBXO34, FBXO36, FBXO38, FBXO39, FBXO4, FBXO41, FBXO42, FBXO43, FBXO44, FBXO45, FBXO46, FBXO47, FBXO48, FBXO5, FBXO6,
FBXO7, FBXO8, FBXO9, FBXW10B, FBXW11, FBXW12, FBXW2, FBXW4, FBXW5, FBXW7, FBXW8, FBXW9, FCAMR, FCAR, FCER1A, FCER1G, FCER2, FCF1, FCGR1A, FCGR1BP, FCGR2A, FCGR3A, FCGR3B, FCGRT, FCHO1,
FCHO2, FCHSD1, FCHSD2, FCMR, FCN1, FCN2, FCN3, FCRL3, FCRL4, FCRL5, FCRL6, FCRLA, FCRLB, FCSK, FDFT1, FDPS, FDX1, FDX2, FDXACB1, FDXR, FECH, FEM1A, FEM1B, FEM1C, FEN1,
FER, FER1L5, FERMT1, FERMT2, FERMT3, FERRY3, FES, FETUB, FEV, FEZ1, FEZ2, FEZF1, FEZF2, FFAR1, FFAR2, FFAR3, FFAR4, FGB, FGD1, FGD2, FGD3, FGD4, FGD5, FGD6, FGF1,
FGF10, FGF11, FGF12, FGF13, FGF14, FGF16, FGF17, FGF18, FGF19, FGF2, FGF20, FGF22, FGF23, FGF3, FGF4, FGF5, FGF6, FGF7, FGF8, FGF9, FGFBP2, FGFR1, FGFR1OP2, FGFR2, FGFR3,
FGFR4, FGFRL1, FGGY, FGL1, FGL2, FGR, FH, FHAD1, FHDC1, FHIP1A, FHIP1B, FHIP2A, FHIP2B, FHIT, FHL1, FHL2, FHL3, FHL5, FHOD1, FHOD3, FIBCD1, FIBIN, FIBP, FICD, FIG4,
FIGLA, FIGN, FIGNL1, FIGNL2, FILIP1, FILIP1L, FIMP1, FIP1L1, FIRRM, FIS1, FITM1, FITM2, FIZ1, FJX1, FKBP10, FKBP11, FKBP14, FKBP15, FKBP1A, FKBP1B, FKBP1C, FKBP2, FKBP3, FKBP4, FKBP5,
FKBP6, FKBP7, FKBP8, FKBP9, FKBPL, FKRP, FKSG49, FKSG59, FKTN, FLACC1, FLAD1, FLCN, FLG, FLI1, FLII, FLJ20019, FLNA, FLNB, FLNC, FLOT1, FLOT2, FLRT2, FLRT3, FLT1, FLT3,
FLT3LG, FLT4, FLVCR1, FLVCR2, FLYWCH1, FLYWCH2, FMC1, FMN1, FMN2, FMNL1, FMNL2, FMNL3, FMO1, FMO4, FMO5, FMOD, FMR1, FN1, FN3K, FN3KRP, FNBP1, FNBP1L, FNBP4, FNDC1, FNDC10,
FNDC11, FNDC3A, FNDC3B, FNDC4, FNDC5, FNDC7, FNDC8, FNIP1, FNIP2, FNTA, FNTB, FOCAD, FOLH1, FOLR1, FOLR2, FOLR3, FOS, FOSB, FOSL1, FOSL2, FOXA1, FOXA2, FOXA3, FOXB1, FOXB2,
FOXC1, FOXC2, FOXD1, FOXD2, FOXD3, FOXE1, FOXF1, FOXF2, FOXG1, FOXH1, FOXI1, FOXI2, FOXI3, FOXJ1, FOXJ2, FOXJ3, FOXK1, FOXK2, FOXL1, FOXL2, FOXL2NB, FOXL3, FOXM1, FOXN1, FOXN2,
FOXN3, FOXN4, FOXO1, FOXO3, FOXO4, FOXO6, FOXP1, FOXP2, FOXP3, FOXP4, FOXQ1, FOXR1, FOXRED1, FOXRED2, FOXS1, FPGS, FPGT, FPR1, FPR2, FPR3, FRA10AC1, FRAS1, FRAT1, FRAT2, FREM1,
FREM2, FREM3, FREY1, FRG1, FRK, FRMD1, FRMD3, FRMD4A, FRMD4B, FRMD5, FRMD6, FRMD8, FRMPD1, FRMPD2, FRMPD4, FRRS1, FRRS1L, FRS2, FRS3, FRY, FRYL, FRZB, FSAF1, FSBP, FSCN1,
FSCN2, FSCN3, FSD1, FSD1L, FSD2, FSHB, FSIP1, FSIP2, FST, FSTL1, FSTL3, FSTL4, FSTL5, FTCD, FTCDNL1, FTH1, FTHL17, FTL, FTMT, FTO, FTSJ1, FTSJ3, FUBP1, FUBP3, FUCA1,
FUCA2, FUNDC1, FUNDC2, FUOM, FURIN, FUS, FUT1, FUT2, FUT3, FUT4, FUT5, FUT6, FUT7, FUT8, FUT9, FUZ, FXN, FXR1, FXR2, FXYD1, FXYD2, FXYD3, FXYD4, FXYD5, FXYD6,
FXYD7, FYB1, FYB2, FYCO1, FYN, FYRD1, FYTTD1, FZD1, FZD10, FZD2, FZD3, FZD4, FZD5, FZD6, FZD7, FZD8, FZD9, FZR1, G0S2, G2E3, G3BP1, G3BP2, G6PC2, G6PC3, G6PD,
GAA, GAB1, GAB2, GAB3, GAB4, GABARAP, GABARAPL1, GABARAPL2, GABBR1, GABBR2, GABPA, GABPB1, GABPB2, GABRA1, GABRA2, GABRA4, GABRA5, GABRA6, GABRB1, GABRB2, GABRB3, GABRD, GABRE, GABRG1, GABRG3,
GABRP, GABRQ, GABRR1, GABRR2, GAD1, GAD2, GADD45A, GADD45B, GADD45G, GADD45GIP1, GADL1, GAGE10, GAK, GAL, GAL3ST1, GAL3ST2, GAL3ST3, GAL3ST4, GALC, GALE, GALK1, GALK2, GALM, GALNS, GALNT1,
GALNT10, GALNT11, GALNT12, GALNT13, GALNT14, GALNT15, GALNT16, GALNT17, GALNT18, GALNT2, GALNT3, GALNT4, GALNT5, GALNT6, GALNT7, GALNT8, GALNT9, GALNTL5, GALNTL6, GALP, GALR1, GALR2, GALR3, GALT, GAMT,
GAN, GANAB, GANC, GAP43, GAPDH, GAPDHS, GAPT, GAPVD1, GAR1, GAREM1, GAREM2, GARIN1A, GARIN1B, GARIN2, GARIN5A, GARIN5B, GARIN6, GARNL3, GARRE1, GARS1, GART, GAS1, GAS2, GAS2L1, GAS2L2,
GAS2L3, GAS6, GAS7, GASK1A, GASK1B, GAST, GATA1, GATA2, GATA3, GATA4, GATA5, GATA6, GATAD1, GATAD2A, GATAD2B, GATB, GATC, GATD1, GATD3B, GATM, GBA1, GBA2, GBE1, GBF1, GBGT1,
GBP1, GBP2, GBP3, GBP4, GBP5, GBX1, GBX2, GC, GCA, GCAT, GCC1, GCC2, GCDH, GCFC2, GCGR, GCH1, GCHFR, GCK, GCKR, GCLC, GCLM, GCM1, GCM2, GCN1, GCNA,
GCNT1, GCNT2, GCNT3, GCSAM, GCSAML, GCSH, GDA, GDAP1, GDAP1L1, GDAP2, GDE1, GDF1, GDF10, GDF11, GDF15, GDF2, GDF3, GDF5, GDF5-AS1, GDF6, GDF7, GDF9, GDI1, GDI2, GDNF,
GDPD1, GDPD2, GDPD3, GDPD4, GDPD5, GDPGP1, GEM, GEMIN2, GEMIN4, GEMIN5, GEMIN6, GEMIN7, GEMIN8, GEN1, GET1, GET3, GET4, GFAP, GFER, GFI1, GFI1B, GFM1, GFM2, GFOD1, GFOD2,
GFPT1, GFPT2, GFRA1, GFRA2, GFRA3, GFUS, GFY, GGA1, GGA2, GGA3, GGACT, GGCT, GGCX, GGH, GGN, GGNBP2, GGPS1, GGT1, GGT5, GGT6, GGT7, GGTLC1, GH1, GHDC, GHITM,
GHR, GHRH, GHRHR, GHRL, GHSR, GID4, GID8, GIGYF1, GIGYF2, GIMAP1, GIMAP1-GIMAP5, GIMAP2, GIMAP4, GIMAP5, GIMAP6, GIMAP7, GIMAP8, GIMD1, GIN1, GINM1, GINS1, GINS2, GINS3, GINS4, GIPC1,
GIPC2, GIPC3, GIPR, GIT1, GIT2, GJA3, GJA4, GJA5, GJB1, GJB2, GJB3, GJB4, GJB5, GJB6, GJB7, GJC1, GJC2, GJC3, GJD2, GJD3, GJE1, GK, GK2, GK3, GK5,
GKAP1, GLA, GLB1, GLB1L, GLB1L2, GLB1L3, GLCCI1, GLCE, GLDC, GLDN, GLE1, GLG1, GLI1, GLI2, GLI3, GLI4, GLIPR1, GLIPR1L1, GLIPR1L2, GLIPR2, GLIS1, GLIS2, GLIS3, GLMN, GLMP,
GLO1, GLOD4, GLOD5, GLP1R, GLP2R, GLRA1, GLRA2, GLRA3, GLRB, GLRX, GLRX2, GLRX3, GLRX5, GLS, GLS2, GLT1D1, GLT6D1, GLT8D1, GLT8D2, GLTP, GLTPD2, GLUD1, GLUD2, GLUL, GLYAT,
GLYATL1, GLYATL2, GLYATL3, GLYCTK, GLYR1, GM2A, GMCL1, GMDS, GMEB1, GMEB2, GMFB, GMFG, GMIP, GML, GMNC, GMNN, GMPPA, GMPPB, GMPR, GMPR2, GMPS, GNA11, GNA12, GNA13, GNA14,
GNA15, GNAI1, GNAI2, GNAI3, GNAL, GNAO1, GNAQ, GNAS, GNAT1, GNAT2, GNAT3, GNAZ, GNB1, GNB1L, GNB2, GNB3, GNB4, GNB5, GNE, GNG10, GNG11, GNG12, GNG13, GNG2, GNG3,
GNG4, GNG5, GNG7, GNG8, GNGT2, GNL1, GNL2, GNL3, GNL3L, GNLY, GNMT, GNPAT, GNPDA1, GNPDA2, GNPNAT1, GNPTAB, GNPTG, GNRH1, GNRH2, GNS, GOLGA1, GOLGA2, GOLGA3, GOLGA4, GOLGA5,
GOLGA6A, GOLGA7, GOLGA7B, GOLGA8A, GOLGA8B, GOLGB1, GOLIM4, GOLM1, GOLM2, GOLPH3, GOLPH3L, GOLT1A, GOLT1B, GON4L, GON7, GOPC, GORAB, GORASP1, GORASP2, GOSR1, GOSR2, GOT1, GOT1L1, GOT2, GP1BA,
GP1BB, GP2, GP5, GP6, GP9, GPA33, GPAA1, GPALPP1, GPAM, GPANK1, GPAT3, GPAT4, GPATCH1, GPATCH11, GPATCH2, GPATCH2L, GPATCH3, GPATCH4, GPATCH8, GPBAR1, GPBP1, GPBP1L1, GPC1, GPC2, GPC3,
GPC4, GPC5, GPC6, GPCPD1, GPD1, GPD1L, GPD2, GPER1, GPHB5, GPHN, GPHRA, GPHRB, GPI, GPIHBP1, GPKOW, GPLD1, GPM6A, GPM6B, GPN1, GPN2, GPN3, GPNMB, GPR101, GPR107, GPR108,
GPR12, GPR132, GPR135, GPR137, GPR137B, GPR137C, GPR139, GPR141, GPR142, GPR143, GPR146, GPR148, GPR149, GPR150, GPR151, GPR152, GPR153, GPR155, GPR156, GPR157, GPR158, GPR15LG, GPR160, GPR161, GPR162,
GPR17, GPR171, GPR173, GPR174, GPR176, GPR18, GPR180, GPR183, GPR19, GPR20, GPR21, GPR25, GPR26, GPR27, GPR3, GPR33, GPR34, GPR35, GPR37, GPR37L1, GPR39, GPR4, GPR50, GPR55, GPR6,
GPR62, GPR63, GPR65, GPR68, GPR75, GPR78, GPR82, GPR83, GPR84, GPR85, GPR87, GPR88, GPRASP1, GPRASP2, GPRC5A, GPRC5B, GPRC5C, GPRC6A, GPRIN1, GPRIN2, GPRIN3, GPS1, GPS2, GPSM1, GPSM2,
GPSM3, GPT, GPT2, GPX1, GPX2, GPX3, GPX4, GPX5, GPX6, GPX7, GPX8, GRAMD1A, GRAMD1B, GRAMD1C, GRAMD2A, GRAMD2B, GRAMD4, GRAP2, GRB10, GRB14, GRB2, GRB7, GREB1, GREB1L, GREM1,
GREM2, GRHL1, GRHL2, GRHL3, GRHPR, GRIA1, GRIA2, GRIA3, GRIA4, GRID1, GRID2, GRID2IP, GRIFIN, GRIK1, GRIK2, GRIK3, GRIK4, GRIK5, GRIN1, GRIN2A, GRIN2B, GRIN2C, GRIN2D, GRIN3A, GRIN3B,
GRINA, GRIP1, GRIP2, GRIPAP1, GRK1, GRK2, GRK3, GRK4, GRK5, GRK6, GRK7, GRM1, GRM2, GRM3, GRM4, GRM5, GRM6, GRM7, GRM8, GRN, GRP, GRPEL1, GRPEL2, GRPR, GRSF1,
GRTP1, GRWD1, GRXCR2, GSAP, GSC, GSC2, GSDMA, GSDMB, GSDMC, GSDMD, GSDME, GSE1, GSG1, GSG1L, GSG1L2, GSK3A, GSK3B, GSKIP, GSN, GSPT1, GSPT2, GSR, GSS, GSTA1, GSTA4,
GSTCD, GSTK1, GSTM1, GSTM2, GSTM3, GSTM4, GSTM5, GSTO1, GSTO2, GSTP1, GSTT4, GSTZ1, GSX1, GSX2, GTF2A1, GTF2A1L, GTF2A2, GTF2B, GTF2E1, GTF2E2, GTF2F1, GTF2F2, GTF2H1, GTF2H2C, GTF2H3,
GTF2H4, GTF2H5, GTF2I, GTF2IRD1, GTF2IRD2, GTF2IRD2B, GTF3A, GTF3C1, GTF3C2, GTF3C3, GTF3C4, GTF3C5, GTF3C6, GTPBP1, GTPBP10, GTPBP2, GTPBP3, GTPBP4, GTPBP6, GTPBP8, GTSE1, GTSF1, GTSF1L, GUCA1A, GUCA2A,
GUCD1, GUCY1A1, GUCY1A2, GUCY1B1, GUCY2D, GUF1, GUK1, GULP1, GUSB, GVQW1, GVQW3, GXYLT1, GXYLT2, GYG1, GYG2, GYPB, GYPC, GYPE, GYS1, GYS2, GZF1, GZMA, GZMB, GZMK, GZMM,
H1-0, H1-1, H1-10, H1-2, H1-3, H1-4, H1-5, H1-8, H2AC11, H2AC12, H2AC14, H2AC18, H2AC20, H2AC21, H2AC25, H2AC4, H2AC6, H2AC7, H2AJ, H2AX, H2AZ1, H2AZ2, H2BC11, H2BC12, H2BC13,
H2BC14, H2BC15, H2BC17, H2BC18, H2BC21, H2BC26, H2BC3, H2BC4, H2BC5, H2BC9, H2BW2, H3-3A, H3-4, H3-5, H3C1, H3C15, H4C1, H6PD, HAAO, HABP2, HABP4, HACD1, HACD2, HACD3, HACD4,
HACE1, HACL1, HACL2, HADH, HADHA, HADHB, HAGH, HAGHL, HAL, HAMP, HAND1, HAND2, HAO1, HAO2, HAP1, HAPLN1, HAPLN2, HAPLN3, HAPLN4, HAPSTR1, HARBI1, HARS1, HARS2, HAS1, HAS2,
HAS3, HASPIN, HAT1, HAUS1, HAUS2, HAUS3, HAUS4, HAUS5, HAUS6, HAUS7, HAUS8, HAVCR1, HAVCR2, HAX1, HBA1, HBD, HBEGF, HBM, HBP1, HBQ1, HBS1L, HCAR1, HCAR2, HCAR3, HCCS,
HCFC1, HCFC1R1, HCFC2, HCK, HCLS1, HCN1, HCN2, HCN3, HCN4, HCRT, HCRTR1, HCRTR2, HCST, HDAC1, HDAC10, HDAC11, HDAC2, HDAC3, HDAC4, HDAC5, HDAC6, HDAC7, HDAC8, HDAC9, HDC,
HDDC2, HDDC3, HDGF, HDGFL1, HDGFL2, HDGFL3, HDHD2, HDHD3, HDHD5, HDIP1, HDLBP, HDX, HEATR1, HEATR3, HEATR4, HEATR5A, HEATR5B, HEATR6, HEBP1, HEBP2, HECA, HECTD1, HECTD2, HECTD3, HECTD4,
HECW1, HECW2, HEG1, HELB, HELLS, HELQ, HELT, HELZ, HELZ2, HEMGN, HEMK1, HEMK2, HENMT1, HEPACAM, HEPACAM2, HEPH, HEPHL1, HEPN1, HERC1, HERC2, HERC3, HERC4, HERC5, HERC6, HERPUD1,
HERPUD2, HES1, HES2, HES3, HES4, HES5, HES6, HES7, HESX1, HEXA, HEXB, HEXD, HEXIM1, HEXIM2, HEY1, HEY2, HEYL, HFE, HFM1, HGD, HGF, HGFAC, HGH1, HGS, HGSNAT,
HHAT, HHATL, HHEX, HHIP, HHIPL1, HHIPL2, HHLA1, HHLA2, HIBADH, HIBCH, HIC1, HIC2, HID1, HIF1A, HIF1AN, HIF3A, HIGD1A, HIGD1B, HIGD1C, HIGD2A, HIGD2B, HIKESHI, HILPDA, HINFP, HINT1,
HINT2, HINT3, HIP1, HIP1R, HIPK1, HIPK2, HIPK3, HIRA, HIRIP3, HIVEP1, HIVEP2, HIVEP3, HJURP, HJV, HK1, HK2, HK3, HKDC1, HLA-A, HLA-B, HLA-C, HLA-DMA, HLA-DMB, HLA-DOA, HLA-DPA1,
HLA-DPB1, HLA-DQB2, HLA-DRB5, HLA-F, HLCS, HLF, HLTF, HLX, HM13, HMBOX1, HMBS, HMCES, HMCN1, HMCN2, HMG20A, HMG20B, HMGA1, HMGA2, HMGB1, HMGB2, HMGB3, HMGCL, HMGCLL1, HMGCR, HMGCS1,
HMGCS2, HMGN1, HMGN2, HMGN3, HMGN4, HMGN5, HMGXB3, HMGXB4, HMHB1, HMMR, HMOX1, HMOX2, HMSD, HMX1, HMX2, HMX3, HNF1A, HNF1B, HNF4A, HNF4G, HNMT, HNRNPA0, HNRNPA1, HNRNPA1L3, HNRNPA2B1,
HNRNPA3, HNRNPAB, HNRNPC, HNRNPD, HNRNPDL, HNRNPF, HNRNPH1, HNRNPH2, HNRNPH3, HNRNPK, HNRNPL, HNRNPLL, HNRNPM, HNRNPR, HNRNPU, HNRNPUL1, HNRNPUL2, HNRNPUL2-BSCL2, HOATZ, HOGA1, HOMER1, HOMER2, HOMER3, HOMEZ, HOOK1,
HOOK2, HOOK3, HOPX, HORMAD1, HORMAD2, HOXA1, HOXA10, HOXA11, HOXA13, HOXA2, HOXA3, HOXA4, HOXA5, HOXA6, HOXA7, HOXA9, HOXB1, HOXB13, HOXB2, HOXB3, HOXB4, HOXB5, HOXB6, HOXB7, HOXB8,
HOXB9, HOXC10, HOXC12, HOXC13, HOXC4, HOXC5, HOXC6, HOXC8, HOXC9, HOXD1, HOXD10, HOXD11, HOXD12, HOXD13, HOXD3, HOXD4, HOXD8, HOXD9, HP, HP1BP3, HPCA, HPCAL1, HPCAL4, HPD, HPDL,
HPF1, HPGD, HPGDS, HPN, HPRT1, HPS1, HPS3, HPS4, HPS5, HPS6, HPSE, HPSE2, HPX, HR, HRAS, HRC, HRCT1, HRH1, HRH2, HRH3, HRH4, HRK, HRNR, HROB, HS1BP3,
HS2ST1, HS3ST1, HS3ST2, HS3ST3A1, HS3ST3B1, HS3ST4, HS3ST5, HS3ST6, HS6ST1, HS6ST3, HSBP1, HSBP1L1, HSCB, HSD11B1, HSD11B1L, HSD11B2, HSD17B1, HSD17B10, HSD17B11, HSD17B12, HSD17B13, HSD17B14, HSD17B2, HSD17B3, HSD17B4,
HSD17B6, HSD17B7, HSD17B8, HSD3B1, HSD3B7, HSDL1, HSDL2, HSF1, HSF2, HSF2BP, HSF4, HSF5, HSH2D, HSP90AA1, HSP90AB1, HSP90B1, HSPA12A, HSPA12B, HSPA13, HSPA14, HSPA1A, HSPA1B, HSPA1L, HSPA2, HSPA4,
HSPA4L, HSPA5, HSPA6, HSPA8, HSPA9, HSPB1, HSPB2-C11orf52, HSPB6, HSPB7, HSPB8, HSPB9, HSPBAP1, HSPBP1, HSPD1, HSPE1, HSPE1-MOB4, HSPG2, HSPH1, HTATIP2, HTATSF1, HTD2, HTN3, HTR1A, HTR1B, HTR1E,
HTR2A, HTR2B, HTR3A, HTR3B, HTR3C, HTR3D, HTR3E, HTR4, HTR5A, HTR6, HTR7, HTRA1, HTRA2, HTRA3, HTRA4, HTT, HUNK, HUS1, HUS1B, HUWE1, HVCN1, HYAL1, HYAL2, HYAL3, HYAL4,
HYCC1, HYCC2, HYDIN, HYI, HYKK, HYLS1, HYOU1, HYPK, IAH1, IARS1, IARS2, IBA57, IBSP, IBTK, ICA1, ICA1L, ICAM1, ICAM2, ICAM3, ICAM4, ICAM5, ICE1, ICE2, ICMT, ICOS,
ID1, ID2, ID3, ID4, IDE, IDH1, IDH2, IDH3A, IDH3B, IDH3G, IDI1, IDI2, IDNK, IDO1, IDS, IDUA, IER2, IER3, IER3IP1, IER5, IER5L, IFFO1, IFFO2, IFI16, IFI27,
IFI27L1, IFI27L2, IFI30, IFI35, IFI44, IFI44L, IFI6, IFIH1, IFIT1, IFIT2, IFIT3, IFIT5, IFITM1, IFITM10, IFITM2, IFITM3, IFITM5, IFNA2, IFNA6, IFNA8, IFNAR1, IFNAR2, IFNB1, IFNE, IFNGR1,
IFNGR2, IFNL2, IFNL3, IFNL4, IFNLR1, IFRD1, IFRD2, IFT122, IFT140, IFT172, IFT20, IFT22, IFT25, IFT27, IFT38, IFT43, IFT46, IFT52, IFT54, IFT56, IFT57, IFT70A, IFT70B, IFT74, IFT80,
IFT81, IFT88, IFTAP, IGBP1, IGDCC3, IGDCC4, IGF1, IGF1R, IGF2, IGF2BP1, IGF2BP2, IGF2BP3, IGF2R, IGFALS, IGFBP1, IGFBP2, IGFBP3, IGFBP4, IGFBP5, IGFBP6, IGFBP7, IGFBPL1, IGFL1, IGFL2, IGFL3,
IGFL4, IGFLR1, IGFN1, IGHA2, IGHD, IGHD1-1, IGHD3-10, IGHD3-3, IGHD3-9, IGHD6-13, IGHD6-19, IGHG1, IGHG3, IGHJ1, IGHJ2, IGHJ3, IGHJ4, IGHJ5, IGHJ6, IGHM, IGHMBP2, IGHV1-18, IGHV1-2, IGHV1-24, IGHV1-3,
IGHV1-46, IGHV3-23, IGHV3-64, IGHV4-28, IGHV4-30-2, IGHV4-34, IGHV4-39, IGHV4-59, IGHV6-1, IGHV7-81, IGIP, IGKC, IGKJ5, IGKV1D-43, IGKV1OR2-108, IGKV2-30, IGKV2D-30, IGKV2D-40, IGKV5-2, IGKV6D-41, IGLC1, IGLC7, IGLJ1, IGLJ3, IGLJ4,
IGLJ5, IGLJ7, IGLL1, IGLL5, IGLON5, IGLV1-36, IGLV1-44, IGLV1-47, IGLV1-51, IGLV11-55, IGLV2-11, IGLV2-18, IGLV2-23, IGLV2-8, IGLV3-10, IGLV3-12, IGLV3-16, IGLV3-19, IGLV3-21, IGLV3-22, IGLV3-25, IGLV3-32, IGLV3-9, IGLV4-60, IGLV4-69,
IGLV5-37, IGLV6-57, IGLV7-46, IGLV9-49, IGSF10, IGSF11, IGSF21, IGSF22, IGSF23, IGSF3, IGSF8, IGSF9, IGSF9B, IHH, IHO1, IK, IKBIP, IKBKB, IKBKE, IKBKG, IKZF1, IKZF2, IKZF3, IKZF4, IKZF5,
IL10, IL10RA, IL10RB, IL11, IL11RA, IL12A, IL12B, IL12RB1, IL12RB2, IL13, IL13RA1, IL15, IL15RA, IL16, IL17B, IL17C, IL17D, IL17RA, IL17RB, IL17RC, IL17RD, IL17RE, IL17REL, IL18, IL18BP,
IL18R1, IL18RAP, IL19, IL1B, IL1R1, IL1R2, IL1RAP, IL1RAPL2, IL1RN, IL2, IL20, IL20RA, IL20RB, IL21R, IL22RA1, IL22RA2, IL23A, IL24, IL26, IL27, IL27RA, IL2RA, IL2RB, IL2RG, IL32,
IL33, IL33R, IL34, IL36B, IL36R, IL36RN, IL3RA, IL40, IL4I1, IL4R, IL5, IL5RA, IL6, IL6R, IL6ST, IL7, IL7R, IL9, IL9R, ILDR1, ILDR2, ILF2, ILF3, ILK, ILKAP,
ILRUN, IMMP1L, IMMP2L, IMMT, IMP3, IMP4, IMPA1, IMPA2, IMPACT, IMPDH1, IMPDH2, IMPG1, INA, INAFM1, INAFM2, INAVA, INCA1, INCENP, INF2, ING1, ING2, ING3, ING4, ING5, INHA,
INHBA, INHBB, INHBE, INIP, INKA1, INKA2, INO80, INO80B, INO80B-WBP1, INO80C, INO80D, INO80E, INPP1, INPP4A, INPP4B, INPP5A, INPP5B, INPP5D, INPP5E, INPP5F, INPP5J, INPP5K, INPPL1, INS, INS-IGF2,
INSC, INSIG1, INSIG2, INSL3, INSL6, INSM1, INSM2, INSR, INSRR, INSYN1, INSYN2A, INSYN2B, INTS1, INTS10, INTS11, INTS12, INTS13, INTS14, INTS15, INTS2, INTS3, INTS4, INTS5, INTS6, INTS6L,
INTS7, INTS8, INTS9, INTU, INVS, IP6K1, IP6K2, IP6K3, IPCEF1, IPMK, IPO11, IPO13, IPO4, IPO5, IPO7, IPO8, IPO9, IPPK, IQANK1, IQCB1, IQCC, IQCE, IQCF2, IQCF3, IQCF5
